# pharyngeal arch artery morphogenesis

Organism: Homo sapiens
Source: Gene Ontology annotations
Aspect: biological process
Evidence codes: IEA electronic annotation; ISS sequence or structural similarity

The process in which the anatomical structures of a pharyngeal arch artery is generated and organized. The pharyngeal arch arteries are a series of six paired embryological vascular structures, the development of which give rise to several major arteries, such as the stapedial artery, the middle meningeal artery, the internal carotid artery and the pulmonary artery.

Genes annotated directly (3):
- FOLR1 (folate receptor alpha): involved in, ISS (occurs in embryo stage); IEA
- EDN1 (endothelin 1): involved in, IEA
- EDNRA (endothelin receptor type A): involved in, IEA

Genes annotated directly: involved in, ISS; IEA (5):
BMP4 BMPR1A HES1 NOG TGFB2

Shown not to apply (1):
- BMPR2 (bone morphogenetic protein receptor type 2): involved in, ISS

Identifier: GO:0061626
Parent terms: is a artery morphogenesis; part of pharyngeal system development
